Organism: Homo sapiens
Source: TransmiR v3, ChIP-seq

Level 1: binding at a predicted promoter (36):
hsa-mir-9898, hsa-mir-181b-1, hsa-mir-181a-1, hsa-mir-629, hsa-mir-4256, hsa-mir-3165, hsa-mir-4738, hsa-mir-5684, hsa-mir-9902-1, hsa-mir-4292, hsa-mir-4761, hsa-mir-342, hsa-mir-605, hsa-mir-4692, hsa-mir-1293, hsa-mir-4726, hsa-mir-6081, hsa-mir-3913-2, hsa-mir-9902-2, hsa-mir-6787, hsa-mir-12118, hsa-mir-9-3, hsa-mir-8086, hsa-mir-2278, hsa-mir-6815,
hsa-mir-27b, hsa-mir-4452, hsa-mir-623, hsa-mir-4734, hsa-mir-548ap, hsa-mir-24-1, hsa-mir-4513, hsa-mir-12136, hsa-mir-6513, hsa-mir-203b, hsa-mir-23b

Level 2: binding at a promoter supported by high-throughput data (9):
- hsa-mir-5692b
- hsa-mir-4485
- hsa-mir-203a
- hsa-mir-21
- hsa-mir-4259
- hsa-mir-4436b-1
- hsa-mir-4756
- hsa-mir-6890
- hsa-mir-4789

Transcription factor: GRHL1 (grainyhead like transcription factor 1)
